Organism: Saccharomyces cerevisiae S288C
Source: Saccharomyces Genome Database phenotype annotations

Genes whose perturbation gives this phenotype (11):
- GPI1 (phosphatidylinositol N-acetylglucosaminyltransferase): null, heterozygous diploid, hypersensitive PMID:32636417; null, heterozygous diploid, systematic mutation set, hypersensitive PMID:32636417
- GPI15 (phosphatidylinositol N-acetylglucosaminyltransferase GPI15): null, heterozygous diploid, hypersensitive PMID:32636417; null, heterozygous diploid, systematic mutation set, hypersensitive PMID:32636417
- GPI19 (phosphatidylinositol N-acetylglucosaminyltransferase GPI19): null, heterozygous diploid, systematic mutation set, moderately hypersensitive PMID:32636417
- GPI2 (phosphatidylinositol N-acetylglucosaminyltransferase): null, heterozygous diploid, hypersensitive PMID:32636417; null, heterozygous diploid, systematic mutation set, hypersensitive PMID:32636417
- HAC1 (transcription factor HAC1): null, homozygous diploid, hypersensitive PMID:32636417; null, homozygous diploid, systematic mutation set, hypersensitive PMID:32636417
- IRE1 (bifunctional endoribonuclease/protein kinase IRE1): null, homozygous diploid, hypersensitive PMID:32636417; null, homozygous diploid, systematic mutation set, hypersensitive PMID:32636417
- JIP3 (Jip3p): null, homozygous diploid, hypersensitive PMID:32636417; null, homozygous diploid, systematic mutation set, hypersensitive PMID:32636417
- MID2 (Mid2p): null, homozygous diploid, hypersensitive PMID:32636417; null, homozygous diploid, systematic mutation set, hypersensitive PMID:32636417
- MUD2 (Mud2p): null, homozygous diploid, hypersensitive PMID:32636417; null, homozygous diploid, systematic mutation set, hypersensitive PMID:32636417
- RLM1 (Rlm1p): null, homozygous diploid, hypersensitive PMID:32636417; null, homozygous diploid, systematic mutation set, hypersensitive PMID:32636417
- SPT14 (phosphatidylinositol N-acetylglucosaminyltransferase SPT14): null, heterozygous diploid, hypersensitive PMID:32636417; null, heterozygous diploid, systematic mutation set, hypersensitive PMID:32636417

Phenotype: resistance to chemicals: decreased (jawsamycin)
Parent terms: is a resistance to chemicals: decreased
